Organism: Homo sapiens
Source: GTRD 20.06 (part 1 of 4)
Method: at least one ChIP-seq meta-cluster of the factor in the promoter, -1000 to +100 bp from the transcription start site

Bound genes (10742):
A2M-AS1, AAAS, AACS, AADAT, AAGAB, AAK1, AAMDC, AAMP, AAR2, AARS2, AARSD1, AASDH, AASS, AATF, ABCA13, ABCA15P, ABCA5, ABCB10, ABCB7, ABCB8, ABCB9, ABCC10, ABCC3, ABCC5, ABCD4,
ABCE1, ABCF1, ABCF2, ABCF3, ABHD10, ABHD11, ABHD12, ABHD13, ABHD14A, ABHD14A-ACY1, ABHD14B, ABHD16A, ABHD17B, ABHD18, ABHD3, ABHD5, ABHD8, ABI1, ABITRAM, ABL1, ABL2, ABLIM1, ABLIM2, ABR, ABRACL,
ABRAXAS1, ABTB1, ABTB3, AC001226.1, AC002310.2, AC002456.1, AC002470.1, AC003102.1, AC004080.2, AC004771.3, AC004771.4, AC004803.1, AC004825.2, AC004839.2, AC004908.2, AC005324.5, AC005332.4, AC005342.1, AC005523.1, AC005614.1, AC005625.1, AC005920.1, AC006116.9, AC006213.2, AC006238.1,
AC006483.2, AC007029.1, AC007250.1, AC007663.3, AC007686.3, AC007834.1, AC007881.3, AC007950.2, AC008115.1, AC008572.1, AC008655.2, AC008686.1, AC008734.2, AC008735.2, AC008738.5, AC008750.5, AC008763.1, AC008764.6, AC008808.1, AC008875.1, AC008897.2, AC009097.2, AC009126.1, AC009133.2, AC009133.4,
AC009309.1, AC009403.2, AC009495.3, AC009570.1, AC009812.1, AC009961.1, AC010198.1, AC010201.1, AC010271.2, AC010336.1, AC010487.3, AC010654.1, AC010735.2, AC010761.2, AC010913.1, AC010997.3, AC010997.5, AC011445.2, AC011455.1, AC011466.1, AC011815.1, AC012150.1, AC012306.2, AC012313.7, AC012313.9,
AC012358.3, AC012615.1, AC015795.1, AC015802.4, AC015849.2, AC015912.3, AC016257.1, AC016738.1, AC016876.3, AC017083.1, AC018926.2, AC020659.2, AC020910.5, AC020922.4, AC020978.4, AC021549.1, AC022098.2, AC022509.3, AC022509.4, AC022613.2, AC022916.1, AC023509.3, AC023790.2, AC024267.6, AC024575.1,
AC024651.2, AC024909.1, AC025287.2, AC025754.1, AC026191.1, AC026202.2, AC026202.3, AC026458.2, AC026471.1, AC026691.1, AC026803.2, AC027277.2, AC027449.1, AC027644.3, AC034102.3, AC034102.6, AC040914.1, AC040977.1, AC048341.2, AC053503.5, AC064801.1, AC064836.3, AC067750.1, AC067930.1, AC068205.2,
AC068580.1, AC068724.1, AC068831.6, AC069185.1, AC069213.1, AC073046.1, AC073050.1, AC073263.2, AC073314.1, AC073508.3, AC073896.4, AC073957.1, AC074032.1, AC074044.1, AC074050.2, AC074212.1, AC078802.1, AC078846.1, AC078883.2, AC078909.1, AC079174.1, AC079305.1, AC079447.1, AC079610.1, AC079760.1,
AC079949.1, AC079949.2, AC083843.2, AC083880.1, AC084125.1, AC084809.1, AC087190.2, AC087239.1, AC087280.2, AC087289.2, AC087752.3, AC090023.2, AC090115.1, AC090360.1, AC090409.1, AC090527.3, AC090844.2, AC090912.1, AC091212.1, AC091564.6, AC091965.1, AC092944.1, AC093152.1, AC093503.1, AC093512.1,
AC093620.1, AC096649.1, AC097532.2, AC098614.1, AC098850.2, AC098934.4, AC099509.2, AC100778.2, AC100778.3, AC100810.3, AC100835.1, AC103952.1, AC104187.1, AC104389.5, AC104564.2, AC104662.2, AC105935.1, AC106028.2, AC106739.1, AC108058.1, AC110285.5, AC110285.6, AC110769.2, AC112236.2, AC114271.1,
AC114489.1, AC114956.1, AC114956.3, AC117383.1, AC117394.2, AC118553.1, AC118755.2, AC119427.1, AC120024.1, AC121338.2, AC124944.1, AC125494.1, AC126696.1, AC127002.2, AC128709.1, AC131235.3, AC132872.1, AC133550.3, AC133552.5, AC133919.1, AC134043.2, AC134349.1, AC134682.1, AC134772.1, AC135050.5,
AC137590.2, AC137630.3, AC138207.4, AC139149.1, AC142472.1, AC145285.3, AC145285.6, AC211476.2, AC233280.1, AC233992.3, AC239799.1, AC242426.2, AC242426.3, AC243571.2, AC243585.2, AC243965.2, AC245014.3, AC245041.2, AC245052.1, AC246785.3, ACAA1, ACAA2, ACACA, ACAD10, ACAD11,
ACAD8, ACAD9, ACADL, ACADM, ACADS, ACADSB, ACADVL, ACAP1, ACAP2, ACAP3, ACAT1, ACAT2, ACCS, ACD, ACER2, ACER3, ACIN1, ACKR2, ACLY, ACO2, ACOT13, ACOT7, ACOT8, ACOT9, ACOX3,
ACP1, ACP2, ACSL1, ACSL3, ACSL4, ACSS1, ACSS2, ACTA2, ACTB, ACTG1, ACTL6A, ACTMAP, ACTN1, ACTN1-DT, ACTN3, ACTN4, ACTR10, ACTR1A, ACTR2, ACTR3, ACTR3C, ACTR6, ACTR8, ACVR1, ACVR2A,
ACYP2, AD000671.3, ADA, ADAM10, ADAM11, ADAM15, ADAM17, ADAM28, ADAM9, ADAMTS1, ADAMTS15, ADAMTS3, ADAMTSL4, ADAMTSL5, ADAP2, ADARB1, ADAT1, ADAT2, ADAT3, ADCK1, ADCK2, ADCK5, ADCY7, ADCY9, ADD1,
ADD3, ADD3-AS1, ADGRA3, ADGRE3, ADGRE5, ADGRF1, ADGRF3, ADGRG1, ADGRG6, ADGRL1-AS1, ADH5, ADHFE1, ADIPOR2, ADISSP, ADK, ADM, ADNP, ADNP-AS1, ADO, ADPGK, ADPRM, ADPRS, ADRM1, ADSL, ADSS1,
ADTRP, AEBP2, AEN, AF015720.1, AF129408.1, AF213884.3, AFAP1L2, AFF1, AFF4, AFF4-DT, AFG1L, AFG2A, AFG3L1P, AFG3L2, AFMID, AFTPH, AGAP3, AGBL2, AGBL3, AGFG1, AGFG2, AGK, AGK-DT, AGL, AGO3,
AGPAT2, AGPAT3, AGPAT5, AGPS, AGPS-DT, AGR2, AHCTF1, AHCY, AHCYL1, AHCYL2, AHDC1, AHI1, AHI1-DT, AHNAK, AHNAK2, AHSA1, AHSA2P, AIDA, AIFM1, AIMP1, AIRIM, AK2, AK3, AK4, AK6,
AK7, AK9, AKAP1, AKAP1-DT, AKAP10, AKAP13, AKAP17A, AKAP3, AKAP7, AKAP8, AKAP9, AKIRIN1, AKNA, AKNAD1, AKR1A1, AKR1B10, AKR1C2, AKR1C3, AKR7A2, AKT1, AKT3, AKTIP, AL020996.1, AL020997.2, AL021878.2,
AL022157.1, AL023806.1, AL023881.1, AL031432.3, AL031665.2, AL031848.2, AL033528.2, AL034376.2, AL034428.1, AL034548.1, AL035420.3, AL049597.2, AL049780.2, AL109614.1, AL109811.4, AL117335.1, AL118558.3, AL121672.3, AL121759.1, AL121761.1, AL133551.1, AL135905.1, AL136172.1, AL136301.1, AL136309.4,
AL136982.7, AL137060.3, AL137802.2, AL137856.1, AL138762.1, AL138831.1, AL138831.2, AL138885.2, AL138966.2, AL139035.1, AL139286.2, AL139288.1, AL139412.1, AL139424.1, AL157813.1, AL157888.1, AL157904.1, AL158151.3, AL158211.3, AL158835.2, AL160291.1, AL161756.1, AL162171.1, AL162231.2, AL162386.2,
AL162713.1, AL353708.1, AL353708.3, AL353771.1, AL353801.3, AL355001.2, AL355075.4, AL355472.2, AL355490.2, AL356441.1, AL356488.2, AL357078.1, AL357314.1, AL358472.4, AL358790.1, AL359711.2, AL359878.1, AL360012.1, AL365295.1, AL365356.3, AL365356.4, AL365436.2, AL391262.1, AL392046.1, AL392172.1,
AL449423.1, AL451085.1, AL512288.1, AL512488.1, AL512598.1, AL512604.3, AL512625.2, AL590787.1, AL592295.4, AL592494.2, AL596094.1, AL627171.1, AL645608.1, AL645608.8, AL645939.4, AL663074.1, AL691403.2, AL691482.3, AL731577.2, AL732314.6, ALAS1, ALCAM, ALDH16A1, ALDH18A1, ALDH1A3,
ALDH1A3-AS1, ALDH1B1, ALDH2, ALDH3A1, ALDH4A1, ALDH6A1, ALDH7A1, ALDH9A1, ALDOA, ALG1, ALG10, ALG10B, ALG11, ALG12, ALG13, ALG14, ALG1L9P, ALG3, ALG5, ALG6, ALG8, ALG9, ALKBH1, ALKBH2, ALKBH3,
ALKBH5, ALKBH6, ALKBH7, ALKBH8, ALMS1, ALOX12, ALOX12B, ALOX12P2, ALPK1, ALS2, ALYREF, AMACR, AMD1, AMER1, AMFR, AMIGO2, AMMECR1, AMMECR1L, AMN1, AMN1-AS1, AMOTL1, AMOTL2, AMPD2, AMPD3, AMZ2P1,
ANAPC1, ANAPC10, ANAPC11, ANAPC13, ANAPC15, ANAPC16, ANAPC2, ANAPC4, ANAPC5, ANG, ANGEL1, ANGEL2, ANGPTL4, ANGPTL6, ANK3, ANKAR, ANKEF1, ANKFY1, ANKHD1, ANKHD1-DT, ANKHD1-EIF4EBP3, ANKIB1, ANKLE2, ANKMY1, ANKMY2,
ANKRA2, ANKRD10, ANKRD11, ANKRD12, ANKRD13A, ANKRD13C, ANKRD13C-DT, ANKRD13D, ANKRD16, ANKRD17, ANKRD17-DT, ANKRD20A5P, ANKRD23, ANKRD24, ANKRD26, ANKRD27, ANKRD28, ANKRD34A, ANKRD36, ANKRD36B, ANKRD36C, ANKRD37, ANKRD39, ANKRD40, ANKRD46,
ANKRD54, ANKRD65, ANKRD7, ANKRD9, ANKS1A, ANKS3, ANKS6, ANKUB1, ANKZF1, ANO10, ANO6, ANO7, ANO8, ANO9, ANP32B, ANP32E, ANTKMT, ANTXR2, ANXA1, ANXA11, ANXA2, ANXA3, ANXA4, ANXA7, ANXA8,
ANXA8L1, ANXA9, AOPEP, AP000350.5, AP000769.2, AP000781.1, AP000892.1, AP000894.4, AP001160.2, AP001160.3, AP001178.1, AP001267.2, AP001269.4, AP001412.1, AP001432.1, AP001437.1, AP001619.1, AP002433.1, AP002770.1, AP003068.1, AP003419.2, AP003419.3, AP003680.1, AP004609.3, AP005329.3,
AP006287.2, AP006748.1, AP1AR, AP1B1, AP1G1, AP1G2, AP1M1, AP1M2, AP1S3, AP2A2, AP2B1, AP2M1, AP2S1, AP3B1, AP3B2, AP3M1, AP3S1, AP3S2, AP4B1, AP4E1, AP4S1, AP5M1, AP5Z1, APAF1, APBA3,
APBB2, APBB3, APC, APCDD1L, APEH, APEX1, APEX2, APH1B, APIP, APLF, APLP2, APMAP, APOBEC3G, APOL1, APOL3, APOLD1, APOO, APOOL, APP, APP-DT, APPBP2, APPL1, APPL2, APRT, APTR,
APTX, AQR, ARAF, ARAP1, ARAP2, ARAP3, ARCN1, AREG, AREL1, ARF3, ARF4, ARF5, ARF6, ARFGAP1, ARFGAP3, ARFGEF1, ARFGEF1-DT, ARFGEF2, ARFIP1, ARFRP1, ARGLU1, ARHGAP1, ARHGAP11A, ARHGAP11B-DT, ARHGAP12,
ARHGAP17, ARHGAP21, ARHGAP23, ARHGAP24, ARHGAP26, ARHGAP27, ARHGAP29-AS1, ARHGAP32, ARHGAP42, ARHGAP42-AS1, ARHGAP5, ARHGDIA, ARHGEF1, ARHGEF10, ARHGEF11, ARHGEF12, ARHGEF18, ARHGEF19, ARHGEF26, ARHGEF26-AS1, ARHGEF28, ARHGEF3, ARHGEF37, ARHGEF39, ARHGEF4,
ARHGEF4-AS1, ARHGEF7, ARHGEF9, ARID1A, ARID1B, ARID2, ARID3A, ARID4B, ARID5B, ARIH1, ARIH2, ARK2N, ARL1, ARL10, ARL13B, ARL14EP, ARL15, ARL16, ARL2BP, ARL3, ARL4A, ARL4D, ARL5A, ARL5B, ARL6,
ARL6IP1, ARL6IP4, ARL6IP6, ARL8A, ARL8B, ARMC5, ARMC6, ARMC7, ARMC8, ARMC9, ARMCX1, ARMCX2, ARMCX3, ARMCX4, ARMCX5, ARMCX5-GPRASP2, ARMH1, ARMH3, ARNT2, ARPC1A, ARPC1B, ARPC3, ARPC5, ARPC5L, ARPIN,
ARPIN-AP3S2, ARPP19, ARRDC1, ARRDC2, ARRDC3, ARRDC4, ARSA, ARSD, ARSJ, ART3, ARTN, ARV1, ARVCF, ASAH1, ASAP2, ASB16-AS1, ASB6, ASB7, ASCC1, ASCC2, ASCC3, ASF1B, ASH1L, ASH2L, ASIC1,
ASNS, ASNSD1, ASPH, ASPHD2, ASXL1, ASXL2, ATAD1, ATAD2, ATAD2B, ATAD3A, ATAD3C, ATAD5, ATAT1, ATE1, ATF1, ATF2, ATF3, ATF4, ATF5, ATF6, ATF6-DT, ATF6B, ATF7, ATF7-NPFF, ATF7IP,
ATF7IP2, ATG10, ATG12, ATG13, ATG14, ATG16L1, ATG16L2, ATG4B, ATG4C, ATG4D, ATG5, ATG7, ATG9A, ATIC, ATL2, ATL3, ATM, ATMIN, ATN1, ATOSA, ATOSB, ATP10D, ATP11A, ATP11B, ATP12A,
ATP13A1, ATP13A2, ATP13A3, ATP13A4, ATP1A1, ATP1B1, ATP23, ATP2A1, ATP2A1-AS1, ATP2A2, ATP2B1, ATP2C1, ATP5F1A, ATP5F1B, ATP5F1C, ATP5F1D, ATP5F1E, ATP5IF1, ATP5MC1, ATP5MC3, ATP5ME, ATP5MF, ATP5MF-PTCD1, ATP5MJ, ATP5MK,
ATP5PD, ATP5PF, ATP5PO, ATP6AP1, ATP6AP1-DT, ATP6V0A2, ATP6V0B, ATP6V0C, ATP6V0E1, ATP6V1A, ATP6V1B2, ATP6V1C1, ATP6V1E2, ATP6V1F, ATP6V1G1, ATP6V1G2, ATP6V1G2-DDX39B, ATP6V1H, ATP7A, ATP7B, ATP8A1, ATP8B1-AS1, ATP8B2, ATP8B3, ATP8B5P,
ATP9B, ATPAF1, ATPAF2, ATR, ATRAID, ATRN, ATRX, ATXN1, ATXN10, ATXN1L, ATXN2, ATXN2L, ATXN7, ATXN7L1, ATXN7L3, ATXN7L3-AS1, ATXN7L3B, AUNIP, AUP1, AURKA, AURKAIP1, AURKB, AUTS2, AVL9, AXDND1,
AXIN1, AXL, AZI2, AZIN1, AZIN2, B2M, B3GALNT1, B3GALNT2, B3GALT4, B3GALT6, B3GALT9, B3GAT3, B3GNT2, B3GNT4, B3GNT5, B4GALT1-AS1, B4GALT2, B4GALT3, B4GALT4, B4GALT5, B4GALT7, B4GAT1, B4GAT1-DT, B9D1, BABAM1,
BABAM2, BACC1, BACE1, BACE2, BAD, BAG1, BAG3, BAG4, BAG6, BAHCC1, BAIAP2, BAIAP2-DT, BAIAP2L1, BAIAP2L2, BAK1, BAMBI, BANF1, BANP, BAP1, BARD1, BASP1-AS1, BAX, BAZ1A, BAZ1A-AS1, BAZ1B,
BAZ2A, BAZ2B, BAZ2B-AS1, BBC3, BBIP1, BBLN, BBOF1, BBS1, BBS10, BBS12, BBS2, BBS4, BBS7, BBS7-DT, BBS9, BBX, BCAM, BCAP29, BCAR1, BCAR3, BCAS2, BCAS3, BCAT2, BCCIP, BCDIN3D,
BCDIN3D-AS1, BCKDHA, BCKDHB, BCKDK, BCL11A, BCL2L1, BCL2L11, BCL2L12, BCL2L13, BCL2L2, BCL2L2-PABPN1, BCL3, BCL6, BCL6B, BCL7B, BCL7C, BCL9L, BCLAF1, BCOR, BCORL1, BCS1L, BDH1, BDH2, BDKRB2, BDNF-AS,
BDP1, BECN1, BEND3, BEND6, BET1, BET1L, BEX3, BEX4, BFAR, BFSP1, BHLHE41, BICD1, BICD2, BICRA, BICRA-AS2, BIN1, BIRC5, BIRC6, BIVM, BKGD, BLCAP, BLM, BLMH, BLOC1S1, BLOC1S2,
BLOC1S3, BLOC1S6, BLTP2, BLTP3B, BLTP3B-DT, BLVRA, BLZF1, BMAL1, BMF, BMI1, BMP1, BMP2K, BMP2K-DT, BMP4, BMPR1A, BMPR2, BMS1, BMS1P4, BMS1P4-AGAP5, BNIP1, BNIP3, BNIP3L, BOD1, BOD1L1, BOLA1,
BOLA3, BOLA3-DT, BOP1, BORCS5, BORCS7, BPGM, BPHL, BPNT1, BPNT2, BPTF, BRAF, BRAP, BRAT1, BRCA1, BRCA2, BRCC3, BRD2, BRD3, BRD8, BRD9, BRF1, BRF2, BRI3, BRIX1, BRK1,
BRME1, BRMS1, BROX, BRPF1, BRPF3, BRWD3, BSCL2, BSDC1, BSG, BSN, BSN-DT, BTAF1, BTBD1, BTBD10, BTBD3, BTBD6, BTBD7, BTBD9, BTD, BTF3, BTF3L4, BTG1, BTG2, BTG2-DT, BTG3,
BTK, BTNL12P, BTRC, BUB1B, BUB3, BUD13, BUD13-DT, BUD23, BUD31, BX005266.1, BX284668.6, BX323046.1, BYSL, BZW1, BZW2, C10orf143, C10orf67, C10orf88, C10orf95-AS1, C11orf58, C11orf68, C11orf98, C12orf43, C12orf57, C12orf60,
C12orf76, C14orf119, C15orf40, C15orf61, C16orf46, C16orf95-DT, C17orf107, C17orf114, C17orf58, C17orf67, C17orf75, C18orf32, C18orf54, C19orf12, C19orf38, C19orf44, C19orf48P, C19orf53, C19orf73, C1D, C1GALT1C1, C1orf116, C1orf122, C1orf159, C1orf174,
C1orf198, C1orf21, C1orf21-DT, C1orf210, C1orf216, C1orf35, C1orf50, C1orf52, C1orf53, C1orf56, C1orf74, C1QBP, C1QTNF6, C21orf58, C21orf91, C22orf23, C22orf39, C22orf46P, C2CD2, C2CD2L, C2CD3, C2CD5, C2orf15, C2orf42, C2orf68,
C2orf76, C2orf78, C3orf18, C3orf38, C3orf52, C4orf33, C4orf36, C4orf46, C5AR1, C5orf15, C5orf22, C5orf24, C5orf34, C5orf63, C6orf120, C6orf141, C6orf47, C6orf52, C6orf62, C7orf25, C8G, C8orf33, C8orf34, C8orf44, C8orf48,
C8orf76, C8orf82, C9, C9orf163, C9orf43, C9orf72, C9orf78, C9orf85, CA12, CA5BP1, CA9, CAAP1, CAB39, CAB39L, CABIN1, CABLES2, CABYR, CACFD1, CACHD1, CACNA2D4, CACNB1, CACNB3, CACTIN, CACUL1, CACYBP,
CADM1, CAGE1, CALCOCO1, CALCOCO2, CALCRL, CALD1, CALM1, CALM2, CALM3, CALR, CALR3, CALU, CAMK1, CAMK2D, CAMK2G, CAMKK2, CAMKMT, CAMLG, CAMSAP1, CAMSAP2, CAMTA1, CAMTA2, CAND1, CANX, CAP1,
CAP1P2, CAP2, CAPG, CAPN10, CAPN12, CAPN14, CAPN15, CAPN5, CAPN7, CAPNS1, CAPRIN1, CAPRIN2, CAPS2, CAPZA1, CAPZA2, CAPZB, CARD10, CARD19, CARD8, CARHSP1, CARHSP1-DT, CARMIL1, CARNMT1, CARS1, CARS2,
CASC2, CASC3, CASK, CASKIN2, CASP1, CASP10, CASP2, CASP3, CASP4, CASP6, CASP7, CASP8, CASP8AP2, CASP9, CAST, CASTOR1, CASZ1, CAT, CATIP-AS1, CATSPERD, CATSPERE, CAV1, CAV2, CAV2-DT, CAVIN3,
CBFA2T2, CBFB, CBL, CBLC, CBLL1, CBLL1-AS1, CBLN3, CBR1, CBR3-AS1, CBR4, CBX1, CBX2, CBX3, CBX3P2, CBX4, CBX5, CBX7, CC2D1A, CC2D1B, CC2D2B, CCAR1, CCAR2, CCDC102A, CCDC106, CCDC107,
CCDC112, CCDC117, CCDC12, CCDC120, CCDC121, CCDC122, CCDC124, CCDC125, CCDC126, CCDC127, CCDC134, CCDC136, CCDC137, CCDC138, CCDC14, CCDC142, CCDC146, CCDC157, CCDC163, CCDC171, CCDC174, CCDC18, CCDC181, CCDC186, CCDC191,
CCDC25, CCDC28A, CCDC28A-AS1, CCDC32, CCDC43, CCDC47, CCDC51, CCDC57, CCDC59, CCDC61, CCDC66, CCDC68, CCDC69, CCDC7, CCDC71L, CCDC77, CCDC78, CCDC8, CCDC80, CCDC82, CCDC86, CCDC87, CCDC88A, CCDC88B, CCDC9,
CCDC90B, CCDC92, CCDC92B, CCDC93, CCDC9B, CCHCR1, CCL28, CCM2, CCN1, CCN2, CCNA1, CCNA2, CCNB1, CCNB1IP1, CCNB2, CCNC, CCND1, CCND2, CCND2-AS1, CCND3, CCNDBP1, CCNE2, CCNF, CCNG1, CCNI,
CCNJ, CCNJL, CCNK, CCNL1, CCNL2, CCNT1, CCNT2, CCNY, CCP110, CCPG1, CCS, CCSAP, CCSER1, CCSER2, CCT2, CCT3, CCT4, CCT5, CCT6A, CCT6B, CCT6P1, CCT6P3, CCT7, CCZ1, CCZ1B,
CCZ1P1, CD109, CD109-AS1, CD151, CD164, CD24, CD274, CD320, CD37, CD40, CD44, CD47, CD55, CD58, CD59, CD81-AS1, CD82, CD83, CD9, CD99P1, CDADC1, CDAN1, CDC123, CDC14A, CDC16,
CDC20, CDC20-DT, CDC20B, CDC23, CDC25A, CDC25B, CDC25C, CDC26, CDC27, CDC34, CDC37, CDC37L1, CDC37L1-DT, CDC40, CDC42, CDC42BPA, CDC42BPB, CDC42BPG, CDC42EP1, CDC42EP2, CDC42EP4, CDC42EP5, CDC42SE1, CDC42SE2, CDC45,
CDC50A, CDC50B, CDC5L, CDC7, CDC73, CDCA2, CDCA3, CDCA4, CDCA7L, CDCP1, CDH1, CDH11, CDH13-AS2, CDH24, CDH3, CDHR2, CDHR3, CDIN1, CDIPT, CDIPTOSP, CDK1, CDK10, CDK11A, CDK11B, CDK12,
CDK13, CDK14, CDK16, CDK17, CDK2, CDK2AP2, CDK4, CDK5, CDK5RAP1, CDK5RAP2, CDK5RAP3, CDK6, CDK7, CDK8, CDK9, CDKAL1, CDKL3, CDKN1A, CDKN2A, CDKN2AIP, CDKN2B, CDKN2B-AS1, CDKN2C, CDKN3, CDNF,
CDPF1, CDR2, CDS1, CDS2, CDV3, CDYL, CDYL-AS1, CEACAM1, CEBPA, CEBPA-DT, CEBPZ, CEBPZOS, CELF1, CELSR3, CEMP1, CENATAC, CENPA, CENPBD1P, CENPC, CENPH, CENPK, CENPO, CENPP, CENPQ, CENPS,
CENPS-CORT, CENPT, CENPU, CENPX, CEP104, CEP120, CEP128, CEP131, CEP135, CEP162, CEP164, CEP170, CEP19, CEP192, CEP250, CEP290, CEP350, CEP43, CEP57L1, CEP63, CEP68, CEP70, CEP89, CEP95, CEPT1,
CERK, CERS2, CERS5, CERS6, CERT1, CES2, CES4A, CETN3, CETN3-AS1, CFAP119, CFAP20, CFAP20DC, CFAP210, CFAP221, CFAP251, CFAP263, CFAP298, CFAP298-TCP10L, CFAP300, CFAP36, CFAP410, CFAP418, CFAP52, CFAP54, CFAP57,
CFAP68, CFAP70, CFAP96, CFAP99, CFH, CFL1, CFL1P1, CFLAR, CGB7, CGGBP1, CGRRF1, CHAC1, CHAF1B, CHCHD1, CHCHD3, CHCHD4, CHCHD5, CHCHD6, CHCHD7, CHCT1, CHD1, CHD1L, CHD2, CHD4, CHD7,
CHD8, CHD9, CHD9NB, CHEK1, CHEK2, CHERP, CHFR, CHIC2, CHKB, CHKB-CPT1B, CHKB-DT, CHLSN, CHM, CHML, CHMP1B2P, CHMP2A, CHMP2B, CHMP3, CHMP4A, CHMP4B, CHMP4C, CHMP5, CHMP7, CHORDC1, CHP1,
CHPF, CHPF2, CHRAC1, CHRNA5, CHRNB1, CHST11, CHST15, CHST6, CHSY1, CHTF18, CHTF8, CHTOP, CHUK, CHURC1, CHURC1-FNTB, CIAO1, CIAO2A, CIAO2B, CIAO3, CIAPIN1, CIB2, CIBAR1, CIBAR1-DT, CIC, CIDEA,
CIDECP1, CIITA, CILK1, CIMIP6, CINP, CIP2A, CIPC, CIRBP, CIRBP-AS1, CIRSR, CISD1, CISD2, CISD3, CISH, CITED2, CITED4, CIZ1, CKAP2, CKAP2-DT, CKAP5, CKMT2-AS1, CKS1B, CKS2, CLASP1, CLASRP,
CLBA1, CLCF1, CLCN2, CLCN3, CLCN6, CLCN7, CLDN6, CLDN7, CLDND2, CLEC16A, CLEC4OP, CLHC1, CLIC1, CLIC4, CLINT1, CLK1, CLK2, CLK3, CLN5, CLN6, CLN8, CLN8-AS1, CLNS1A, CLOCK, CLP1,
CLPB, CLPP, CLPTM1L, CLPX, CLSPN, CLSTN1, CLTA, CLTC, CLTCL1, CLU, CLUHP3, CMBL, CMC1, CMC4, CMTM6, CMTM7, CMTR1, CMTR2, CNBD2, CNBP, CNDP2, CNEP1R1, CNGA1, CNIH1, CNKSR1,
CNN2, CNN3, CNNM3, CNOT1, CNOT10, CNOT11, CNOT12, CNOT3, CNOT4, CNOT6L, CNOT7, CNOT8, CNP, CNPPD1, CNPY4, CNST, CNTD1, CNTLN, CNTRL, CNTROB, COA1, COA3, COA5, COA6, COA6-AS1,
COA7, COASY, COBLL1, COG1, COG2, COG4, COG5, COG6, COG7, COG8, COIL, COL12A1, COL16A1, COL17A1, COL18A1-AS2, COL27A1, COL4A1, COL4A2, COL4A6, COL6A4P1, COL7A1, COL8A1, COMMD1, COMMD10, COMMD2,
COMMD3, COMMD3-BMI1, COMMD4, COMMD5, COMMD6, COMMD9, COMT, COMTD1, COP1, COPB1, COPB2, COPB2-DT, COPE, COPG1, COPS5, COPS6, COPS7B, COPS8, COPS8-DT, COPS9, COPZ1, COPZ2, COQ10A, COQ2, COQ4,
COQ5, COQ6, COQ8B, COQ9, CORO1A, CORO1C, CORO2A, CORO7, CORO7-PAM16, COSMOC, COX10, COX10-DT, COX11, COX14, COX15, COX18, COX19, COX4I1, COX5A, COX5B, COX6B1, COX6C, COX7A2, COX7A2L, COX7C,
COXFA4, COXFA4L3, CPA6, CPAMD8, CPD, CPEB2, CPEB2-DT, CPEB3, CPEB4, CPLANE1, CPM, CPNE3, CPOX, CPQ, CPSF1, CPSF2, CPSF3, CPSF4, CPSF6, CPSF7, CPT2, CPTP, CRADD, CRAT, CRB3,
CRBN, CRCP, CREB1, CREB3L4, CREB5, CREBBP, CREBL2, CREBRF, CREBZF, CRELD1, CRELD2, CREM, CRIM1, CRIM1-DT, CRIPT, CRK, CRLF3, CRLS1, CROCCP2, CROT, CRTAP, CRTC1, CRTC2, CRTC3, CRTC3-AS1,
CRY1, CRY2, CRYBB2P1, CRYBG1, CRYBG2, CRYBG3, CRYM, CRYZ, CRYZL1, CS, CSAD, CSE1L-DT, CSF3, CSGALNACT2, CSGALNACT2-DT, CSNK1A1, CSNK1D, CSNK1E, CSNK1G2, CSNK1G3, CSNK2A1, CSNK2B, CSPG4, CSPP1, CSRNP2,
CSRP2, CSTA, CSTB, CSTF1, CSTF2, CSTF2T, CSTF3, CSTF3-DT, CT62, CTBP2, CTC1, CTCF, CTDNEP1, CTDP1, CTDSPL2, CTF1, CTH, CTIF, CTNNA1, CTNNA1-AS1, CTNNB1, CTNNBIP1, CTNNBL1, CTNS, CTPS2,
CTR9, CTSA, CTSB, CTSC, CTSD, CTSH, CTSL, CTSV, CTSZ, CTTN, CTU1, CTU2, CUEDC1, CUEDC2, CUL2, CUL3, CUL4A, CUL4B, CUL7, CUL9, CUTC, CWC15, CWC22, CWC25, CWC27,
CWF19L1, CWF19L2, CX3CL1, CXADR, CXCL1, CXCL16, CXCL3, CXorf38, CXorf58, CXXC1, CXXC5, CYB561A3, CYB561D1, CYB561D2, CYB5A, CYB5B, CYB5D1, CYB5R4, CYB5R5, CYBC1, CYCS, CYFIP1, CYGB, CYP20A1, CYP26B1,
CYP2R1, CYP2S1, CYP46A1, CYP51A1, CYP51A1-AS1, CYRIB, CYTH1, CYTH2, CYTH3, CZIB, CZIB-DT, D2HGDH, DAAM1, DAB1, DAB2, DAD1, DAG1, DAGLB, DALRD3, DANCR, DAO, DARS1-AS1, DAXX, DAZAP1, DAZAP2,
DBF4, DBF4B, DBI, DBIL5P, DBN1, DBNDD2, DBNL, DBP, DBR1, DBT, DCAF12, DCAF13, DCAF15, DCAF16, DCAF17, DCAF4, DCAF5, DCAF8, DCAKD, DCBLD1, DCBLD2, DCDC1, DCK, DCLRE1A, DCLRE1B,
DCLRE1C, DCP1A, DCP1B, DCP2, DCPH1, DCTD, DCTN2, DCTN3, DCTN4, DCTN5, DCTN6, DCTN6-DT, DCUN1D2, DCUN1D4, DCUN1D5, DCXR, DCXR-DT, DDA1, DDB1, DDB2, DDHD1, DDHD1-DT, DDHD2, DDI2, DDIT3,
DDIT4, DDOST, DDR1, DDRGK1, DDX1, DDX17, DDX19A, DDX19A-DT, DDX19B, DDX21, DDX23, DDX24, DDX25, DDX27, DDX28, DDX31, DDX39A, DDX39B, DDX39B-AS1, DDX3X, DDX3Y, DDX41, DDX42, DDX46, DDX47,
DDX49, DDX5, DDX50, DDX51, DDX52, DDX54, DDX55, DDX56, DDX6, DDX60, DDX60L, DEAF1, DECR1, DECR2, DEDD, DEDD2, DELE1, DEMA1, DENND10, DENND1A, DENND1B, DENND2B, DENND2C, DENND4A, DENND4B,
DENND4C, DENND5A, DENND6A, DENND6A-DT, DENND6B, DENR, DEPDC1B, DEPDC4, DEPDC5, DEPDC7, DERA, DERL1, DERL2, DESI1, DESI2, DEXI, DFFA, DFFB, DGAT1, DGAT2, DGAT2-DT, DGCR2, DGCR6L, DGCR8, DGKA,
DGKE, DGKH, DGKQ, DGKZ, DGLUCY, DGUOK, DHCR24, DHCR7, DHCR7-DT, DHDDS, DHDH, DHFR, DHODH, DHPS, DHRS1, DHRS12, DHRS4, DHRS4-AS1, DHRS4L2, DHTKD1, DHX15, DHX29, DHX30, DHX32, DHX33,
DHX37, DHX38, DHX57, DHX8, DHX9, DIABLO, DIAPH3, DICER1, DICER1-AS1, DIDO1, DIMT1, DIP2A, DIP2B, DIPK1A, DIPK2A, DIS3L, DIS3L-AS1, DIS3L2, DISP3, DIXDC1, DKC1, DKK1, DKKL1, DLC1, DLD,
DLG1, DLG1-AS1, DLG4, DLGAP4, DLGAP4-AS1, DLL1, DLST, DMAP1, DMGDH, DMKN, DMRT2, DMRTA1, DMRTA2, DMTF1, DMTF1-AS1, DMWD, DNA2, DNAAF1, DNAAF10, DNAAF5, DNAAF8, DNAAF9, DNAH14, DNAH2, DNAI1,
DNAI4, DNAI7, DNAJA1, DNAJA2, DNAJA2-DT, DNAJA3, DNAJA4, DNAJA4-DT, DNAJB1, DNAJB11, DNAJB12, DNAJB14, DNAJB2, DNAJB4, DNAJB5, DNAJB5-DT, DNAJB9, DNAJC10, DNAJC13, DNAJC14, DNAJC16, DNAJC17, DNAJC18, DNAJC19, DNAJC2,
DNAJC24, DNAJC25, DNAJC25-GNG10, DNAJC27, DNAJC27-AS1, DNAJC28, DNAJC3, DNAJC3-DT, DNAJC30, DNAJC4, DNAJC7, DNAJC8, DNAJC9-AS1, DNAL1, DNASE1, DNASE2, DNLZ, DNM1L, DNM2, DNM3, DNMBP, DNMT1, DNMT3A, DNPEP, DNPEP-AS1,
DNPH1, DNTTIP1, DNTTIP2, DOCK1, DOCK7, DOCK7-DT, DOCK9, DOHH, DOK7, DOLK, DONSON, DOP1B, DORIP1, DPAGT1, DPCD, DPH1, DPH2, DPH5, DPH5-DT, DPH6-DT, DPH7, DPM1, DPM2, DPM3, DPP3,
DPP8, DPP9, DPY19L1, DPY19L2P3, DPY19L3, DPY19L3-DT, DPY19L4, DPY30, DPYD, DPYSL2, DR1, DRAM1, DRAM2, DRAP1, DRC10, DRC3, DRC8, DRC9, DRG1, DRG2, DROSHA, DSC2, DSC3, DSCC1, DSE,
DSG2, DSG3, DSN1, DSP, DSP-AS1, DST, DSTN, DSTYK, DTD1, DTD2, DTNA-AS1, DTWD1, DTWD2, DTX3, DTX3L, DTYMK, DUBR, DUOX1, DUOXA1, DUS1L, DUS2, DUS3L, DUS4L, DUSP1, DUSP10,
DUSP11, DUSP14, DUSP19, DUSP2, DUSP23, DUSP28, DUSP3, DUSP4, DUSP5, DUSP6, DUT, DUT-AS1, DVL1, DVL2, DYNC1I2, DYNC1LI1, DYNC2I1, DYNC2I2, DYNC2LI1, DYNLL1, DYNLL2-DT, DYNLRB1, DYNLRB2, DYNLT1, DYNLT2,
DYNLT2B, DYRK1A, DYRK2, DYRK3, DYRK4, DZANK1, DZIP1, DZIP3, E2F3, E2F4, E2F6, E2F7, E4F1, EAF1, EAF2, EAPP, EARS2, EBAG9, EBLN3P, EBNA1BP2, EBPL, ECD, ECE1, ECE2, ECH1,
ECHDC2, ECI2, ECI2-DT, ECM1, ECPAS, ECSIT, ECT2, EDARADD, EDC3, EDC4, EDEM1, EDEM3, EDF1, EDN2, EDRF1, EDRF1-DT, EEA1, EEF1A1, EEF1A1P23, EEF1AKMT2, EEF1AKMT3, EEF1B2, EEF1D, EEF1E1, EEF1G,
EEF2, EEF2KMT, EEFSEC, EEIG1, EFCAB11, EFCAB13, EFCAB14, EFCAB5, EFCAB6, EFCAB6-DT, EFCAB7, EFEMP2, EFHC1, EFL1, EFNA1, EFNA3, EFNA4, EFNA4-EFNA3, EFNA5, EFNB1, EFNB2, EFS, EGFR, EGLN3, EGR3,
EHBP1, EHBP1-AS1, EHD1, EHD2, EHD3, EHD4, EHF, EHHADH, EHMT2, EI24, EID1, EID2B, EIF1AD, EIF1AY, EIF1B, EIF2A, EIF2AK1, EIF2AK3, EIF2AK3-DT, EIF2AK4, EIF2B1, EIF2B2, EIF2B4, EIF2B5, EIF2D,
EIF2S2, EIF2S3, EIF3A, EIF3B, EIF3D, EIF3E, EIF3F, EIF3G, EIF3H, EIF3I, EIF3J, EIF3J-DT, EIF3K, EIF3L, EIF3M, EIF4A2, EIF4A3, EIF4E2, EIF4EBP1, EIF4ENIF1, EIF4G1, EIF4G2, EIF4G3, EIF5, EIF5A,
EIF5B, EIF6, EIPR1, ELAC1, ELAC2, ELAVL1, ELAVL2, ELF1, ELF2, ELF3, ELF4, ELK4, ELL, ELMO2, ELMO3, ELMOD2, ELOA, ELOA-AS1, ELOB, ELOC, ELOF1, ELOVL1, ELOVL5, ELP1, ELP2,
ELP3, ELP4, ELP5, EMB, EMBP1, EMC1-AS1, EMC10, EMC2, EMC4, EMC6, EMC7, EMC8, EMC9, EMD, EME1, EME2, EMILIN2, EML3, EML4, EML6, EMP1, EMP2, EMSY, EMSY-DT, EMX2OS,
ENAH, ENC1, ENDOD1, ENDOG, ENDOV, ENGASE, ENO1, ENO1-AS1, ENO3, ENOPH1, ENOSF1, ENOX1, ENOX2, ENPP3, ENSA, ENSG00000004866, ENSG00000100101, ENSG00000105793, ENSG00000105889, ENSG00000111671, ENSG00000111850, ENSG00000115239, ENSG00000116957, ENSG00000119812, ENSG00000120709,
ENSG00000124224, ENSG00000124593, ENSG00000133961, ENSG00000137843, ENSG00000140650, ENSG00000144455, ENSG00000145391, ENSG00000145979, ENSG00000148362, ENSG00000151327, ENSG00000152926, ENSG00000156273, ENSG00000158169, ENSG00000158747, ENSG00000159216, ENSG00000159712, ENSG00000163156, ENSG00000164053, ENSG00000166272, ENSG00000166848, ENSG00000167807, ENSG00000168852, ENSG00000169093, ENSG00000170089, ENSG00000170919,
ENSG00000171570, ENSG00000174840, ENSG00000176222, ENSG00000176659, ENSG00000176700, ENSG00000176933, ENSG00000176998, ENSG00000177337, ENSG00000178636, ENSG00000178882, ENSG00000180071, ENSG00000181135, ENSG00000181222, ENSG00000184220, ENSG00000186184, ENSG00000186301, ENSG00000186493, ENSG00000188002, ENSG00000188223, ENSG00000188365, ENSG00000196096, ENSG00000196295, ENSG00000196605, ENSG00000196741, ENSG00000196951

Factor: INTS12 (integrator complex subunit 12)
